Organism: Homo sapiens
Source: Harmonizome dataset Reactome Pathways 2024
Set type: pathway
Association: protein-pathway associations from curated pathways
Measurement: association by literature curation

Genes (8):
BDNF, CREB1, CRH, DLL1, HDAC1, MECP2, SIN3A, SST

Gene set: MECP2 regulates transcription of neuronal ligands
Link: https://reactome.org/PathwayBrowser/#/R-HSA-9022702
